# nuclear type mitochondrial complex I deficiency 4

Organism: Homo sapiens
Source: Rat Genome Database disease ontology annotations
Evidence codes: IAGP association of genotype and phenotype

A nuclear type mitochondrial complex I deficiency that has material basis in homozygous or compound heterozygous mutation in the NDUFV1 gene on chromosome 11q13.2.

Genes annotated directly (2):
- NDUFV1 (NADH:ubiquinone oxidoreductase core subunit V1): IAGP from ClinVar; IAGP from OMIM; IAGP from ClinVar PMID:10080174; 10 more
- NRAP (nebulin related anchoring protein): IAGP from ClinVar PMID:25741868

Identifier: DOID:0112082
Synonyms: MC1DN4; NDUFV1-related condition; NDUFV1-related disorder; NDUFV1-related disorders
Parent terms: is a autosomal recessive disease; is a nuclear type mitochondrial complex I deficiency
